# meiotic DNA double-strand break processing

Organism: Schizosaccharomyces pombe
Source: Gene Ontology annotations
Aspect: biological process
Evidence codes: EXP inferred from experiment; IBA biological aspect of ancestor; TAS traceable author statement

The cell cycle process in which the 5' to 3' exonucleolytic resection of the DNA at the site of the break to form a 3' single-strand DNA overhang occurs. This takes place during meiosis.

Genes annotated directly (3):
- exo1 (exonuclease I Exo1): involved in, TAS PMID:15474417
- ctp1 (CtIP family endonuclease): involved in, EXP PMID:17936710
- rec12 (DNA topoisomerase type II (DSB-forming) Rec12/Spo11): involved in, IBA

Identifier: GO:0000706
Parent terms: is a DNA double-strand break processing; is a meiotic cell cycle process
